Pathway: amiloride pharmacodynamics pathway
Species: Rattus norvegicus
Database: Rat Genome Database Pathway Ontology annotations
Description: The pathway of amiloride-target interaction and of the biochemical or physiological responses to drug. The drug blocks the epithelial sodium channels and is used in the treatment of hypertension and congestive heart failure. Genetic variations can cause differences in the response of the organism to the drug.
Identifier: PW:0001640
Parent terms: is a amiloride drug pathway
Evidence codes: ISO sequence orthology

Genes annotated directly: ISO from SMPDB (33):
- Aqp1 (aquaporin 1)
- Aqp2 (aquaporin 2)
- Aqp3 (aquaporin 3 (Gill blood group))
- Atp1a1 (ATPase Na+/K+ transporting subunit alpha 1)
- Atp1a2 (ATPase Na+/K+ transporting subunit alpha 2)
- Atp1a3 (ATPase Na+/K+ transporting subunit alpha 3)
- Atp1a4 (ATPase Na+/K+ transporting subunit alpha 4)
- Atp1b1 (ATPase Na+/K+ transporting subunit beta 1)
- Atp1b2 (ATPase Na+/K+ transporting subunit beta 2)
- Atp1b3 (ATPase Na+/K+ transporting subunit beta 3)
- Atp1b4 (ATPase Na+/K+ transporting family member beta 4)
- Clcnka (chloride voltage-gated channel Ka)
- Fxyd2 (FXYD domain-containing ion transport regulator 2)
- Nr3c2 (nuclear receptor subfamily 3, group C, member 2)
- Scnn1a (sodium channel epithelial 1 subunit alpha)
- Scnn1b (sodium channel epithelial 1 subunit beta)
- Scnn1g (sodium channel epithelial 1 subunit gamma)
- Slc12a1 (solute carrier family 12 member 1)
- Slc12a3 (solute carrier family 12 member 3)
- Slc12a6 (solute carrier family 12, member 6)
- Slc14a2 (solute carrier family 14 member 2)
- Slc1a1 (solute carrier family 1 member 1)
- Slc22a2 (solute carrier family 22 member 2)
- Slc22a6 (solute carrier family 22 member 6)
- Slc38a4 (solute carrier family 38, member 4)
- Slc3a1 (solute carrier family 3 member 1)
- Slc3a2 (solute carrier family 3 member 2)
- Slc6a20a (solute carrier family 6 member 20a)
- Slc7a5 (solute carrier family 7 member 5)
- Slc7a6 (solute carrier family 7 member 6)
- Slc7a7 (solute carrier family 7 member 7)
- Slc7a8 (solute carrier family 7 member 8)
- Slc7a9 (solute carrier family 7 member 9)
